WP_JAK_STAT_SIGNALING_IN_THE_REGULATION_OF_BETA_CELLS
Homo sapiens, MSigDB 2026.2.Hs, WikiPathways

JAK STAT signaling in the regulation of beta cells

Exact source: WP5358

Members (34):
- AKT1S1 (AKT1 substrate 1)
- AKT3 (AKT serine/threonine kinase 3)
- SOCS3 (suppressor of cytokine signaling 3)
- RPTOR (regulatory associated protein of MTOR complex 1)
- CISH (cytokine inducible SH2 containing protein)
- STAT5B (signal transducer and activator of transcription 5B)
- SOCS1 (suppressor of cytokine signaling 1)
- CCND2 (cyclin D2)
- FOXM1 (forkhead box M1)
- MTOR (mechanistic target of rapamycin kinase)
- STAT3 (signal transducer and activator of transcription 3)
- IFNG (interferon gamma)
- STAT1 (signal transducer and activator of transcription 1)
- SOCS2 (suppressor of cytokine signaling 2)
- HRAS (HRas proto-oncogene, GTPase)
- EPOR (erythropoietin receptor)
- AKT1 (AKT serine/threonine kinase 1)
- CDK4 (cyclin dependent kinase 4)
- IL6 (interleukin 6)
- GH1 (growth hormone 1)
- PRLR (prolactin receptor)
- MLST8 (MTOR associated protein MLST8)
- JAK2 (Janus kinase 2)
- KRAS (KRas proto-oncogene, GTPase)
- NRAS (NRAS proto-oncogene, GTPase)
- AKT2 (AKT serine/threonine kinase 2)
- PRL (prolactin)
- EPO (erythropoietin)
- IFNGR2 (interferon gamma receptor 2)
- IL6R (interleukin 6 receptor)
- GHR (growth hormone receptor)
- IFNGR1 (interferon gamma receptor 1)
- CCND3 (cyclin D3)
- STAT5A (signal transducer and activator of transcription 5A)
